Disease: Okihiro syndrome due to a point mutation
Species: Homo sapiens
Database: GenCC gene-disease validity submissions
Identifier: MONDO:0016864

Genes (1):
- SALL4 (spalt like transcription factor 4): supportive (autosomal dominant, Orphanet) PMID:16086360 PMID:20301547
